# positive regulation of mitotic cell cycle spindle assembly checkpoint

Organism: Sus scrofa
Source: Gene Ontology annotations
Aspect: biological process
Evidence codes: IEA electronic annotation

Any process that increases the rate, frequency, or extent of the mitotic cell cycle spindle assembly checkpoint, a cell cycle checkpoint that delays the metaphase/anaphase transition of a mitotic nuclear division until the spindle is correctly assembled and chromosomes are attached to the spindle.

Genes annotated directly: involved in, IEA (6):
- DYNC1LI1 (dynein cytoplasmic 1 light intermediate chain 1)
- GEN1 (GEN1 Holliday junction 5' flap endonuclease)
- MAD1L1 (mitotic arrest deficient 1 like 1)
- MAD2L1 (mitotic arrest deficient 2 like 1)
- NDC80 (NDC80 kinetochore complex component)
- XRCC3 (X-ray repair cross complementing 3)

Identifier: GO:0090267
Parent terms: is a positive regulation of cell cycle process; is a positive regulation of spindle checkpoint; is a regulation of mitotic cell cycle spindle assembly checkpoint
Regulates: positively regulates mitotic spindle assembly checkpoint signaling
